microRNA set: SP140L
Species: Homo sapiens
Database: miEAA, NPInter mature

microRNAs (11):
hsa-miR-106a-3p, hsa-miR-199a-5p, hsa-miR-199b-5p, hsa-miR-20b-3p, hsa-miR-223-3p, hsa-miR-224-5p, hsa-miR-3129-5p, hsa-miR-373-3p, hsa-miR-520a-5p, hsa-miR-520d-5p, hsa-miR-520f-3p
